Organism: Xenopus laevis
Source: Alliance of Genome Resources disease annotations
Evidence codes: IEA electronic annotation

Associated genes (1):
- dnah9.S (dynein, axonemal, heavy chain 9 S homeolog): implicated via orthology, IEA based on DNAH9 (Hsa)

Disease: primary ciliary dyskinesia 40
A primary ciliary dyskinesia characterized by a subtle defect in the bend of the distal portion of the cilia, reduced ciliary clearance in-vitro, relatively mild respiratory phenotype and laterality defects in all reported patients that has material basis in homozygous or compound heterozygous mutation in the DNAH9 gene on chromosome 17p12.
Identifier: DOID:0111853
Synonyms: CILD40; DNAH9-RELATED CONDITION; DNAH9-RELATED DISORDERS; primary ciliary dyskinesia 40 with or without situs inversus
Parent terms: is a autosomal recessive disease; is a primary ciliary dyskinesia
